ceramide metabolic process (GO:0006672)
Drosophila melanogaster, FlyEnrichr library GO Biological Process GeneRIF Predicted zscore

Set type: genes predicted for the term from their co-expression with genes already linked to it

Genes (54):
ACC, Acsl, Aldh, Amph, anchor, Apoltp, betaTub97EF, CLIP-190, cnc, speck, daw, Desat1, Dif, drpr, dsb, eas, Esyt2, fbl, foxo, Gk1, Gpdh1, gzl, Idgf2, Idh, if,
Indy, IP3K2, Lapsyn, Lerp, Lip4, Lpin, LpR1, ltl, Men, Mfe2, mino, modSP, mxt, nec, Nep4, Oda, PGRP-LC, Plp, Rim2, SLC22A, smp-30, Spn42Dd, svp, Tps1, Treh,
wdp, Wdr62, whd, wit
